Organism: Danio rerio
Source: FishEnrichr library GO Biological Process GeneRIF
Set type: genes linked to the term through PubMed papers that mention both

Genes (10):
foxj1a, her12, jag1b, jag2b, myd88, notch1a, rnf152, tet2, tet3, wt1a

Set: Notch signaling pathway (GO:0007219)
